GO term: RNA splicing
Species: Rattus norvegicus
Database: Gene Ontology annotations
Description: The process of removing sections of the primary RNA transcript to remove sequences not present in the mature form of the RNA and joining the remaining sections to form the mature form of the RNA.
Identifier: GO:0008380
Parent terms: is a RNA processing
Child terms with annotated genes: RNA splicing, via transesterification reactions (1068); RNA splicing, via endonucleolytic cleavage and ligation (13)
Aspect: biological process
Further genes annotated only to more specific terms: 1056
Evidence codes: IBA biological aspect of ancestor; IEA electronic annotation; IMP mutant phenotype; ISO sequence orthology; ISS sequence or structural similarity

Genes annotated directly (18):
- Arvcf (ARVCF, delta catenin family member): involved in, ISS; ISO
- Cdk12 (cyclin-dependent kinase 12): involved in, IMP PMID:16537916
- Ddx39b (DExD-box helicase 39B): involved in, ISO
- Fus (Fus RNA binding protein): acts upstream of or within, ISO | involved in, IEA; ISO
- Gpatch11 (G patch domain containing 11): involved in, IBA; ISO
- Magoh (mago homolog, exon junction complex subunit): involved in, IEA; IBA
- Magohb (mago homolog B, exon junction complex subunit): involved in, IEA; IBA
- Mbnl1 (muscleblind-like splicing regulator 1): involved in, ISO
- Ncbp2 (nuclear cap binding protein subunit 2): involved in, ISS
- Prmt1 (protein arginine methyltransferase 1): involved in, ISS; ISO
- Scnm1 (sodium channel modifier 1): involved in, IEA; IBA
- Srrm3 (serine/arginine repetitive matrix 3): involved in, IMP PMID:36759540; IEA; ISO
- Srsf1 (serine and arginine rich splicing factor 1): acts upstream of or within, ISO | involved in, IEA
- Tardbp (TAR DNA binding protein): acts upstream of or within, ISO | involved in, IEA; ISO
- Tcerg1 (transcription elongation regulator 1): involved in, ISO
- Usb1 (U6 snRNA biogenesis phosphodiesterase 1): involved in, ISS; IEA; ISO
- Wbp11 (WW domain binding protein 11): acts upstream of or within, ISO | involved in, IBA
- Wt1 (WT1 transcription factor): involved in, ISS; ISO

Genes annotated directly: acts upstream of or within, ISO (5):
Hnrnpa1, Rnu12, LOC120094536, Rsrc1, Pdcd7

Genes annotated directly: involved in, IEA; ISO (11):
- Ccar2 (cell cycle and apoptosis regulator 2)
- Celf3 (CUGBP, Elav-like family member 3)
- Ddx47 (DEAD-box helicase 47)
- Ivns1abp (influenza virus NS1A binding protein)
- Luc7l3 (LUC7 pre-mRNA splicing factor like 3)
- Nrde2 (NRDE-2, necessary for RNA interference, domain containing)
- Scaf11 (SR-related CTD-associated factor 11)
- Snrpf (small nuclear ribonucleoprotein polypeptide F)
- Srpk2 (SRSF protein kinase 2)
- Srsf7 (serine and arginine rich splicing factor 7)
- U2af2 (U2 small nuclear RNA auxiliary factor 2)

Genes annotated directly: involved in, IEA (12):
- Prpf18 (pre-mRNA processing factor 18)
- Snrnp27 (small nuclear ribonucleoprotein U4/U6.U5 subunit 27)
- Zfp638 (zinc finger protein 638)
- Luc7l2 (LUC7 pre-mRNA splicing factor like 2)
- Srsf11 (serine and arginine rich splicing factor 11)
- Slu7 (spliceosome associated SLU7)
- Luc7l1 (LUC7 pre-mRNA splicing factor like 1)
- Luc7l-ps3 (LUC7 pre-mRNA splicing factor like, pseudogene 3)
- LOC100910341 (U4/U6.U5 small nuclear ribonucleoprotein 27 kDa protein-like)
- Rnpc3 (RNA-binding region (RNP1, RRM) containing 3)
- Rp9 (RP9, pre-mRNA splicing factor)
- Snrpd2 (small nuclear ribonucleoprotein D2 polypeptide)

Genes annotated directly: involved in, IBA (6):
Acin1, ENSRNOG00000069519, LOC120103584, Rbm8a, Smu1, Wbp4
